familial restrictive cardiomyopathy 6
Saccharomyces cerevisiae S288C, Alliance of Genome Resources disease annotations

A restrictive cardiomyopathy characterized by prenatal onset of severe restrictive cardiomyopathy predominantly involving the right ventricle, resulting in irreversible heart failure and early death that has material basis in compound heterozygous mutation in the KIF20A gene on chromosome 5q31.

Identifier: DOID:0061025
Synonyms: KIF20A-RELATED CONDITION; RCM6; restrictive cardiomyopathy 6
Parent terms: is a autosomal recessive disease; is a restrictive cardiomyopathy
Evidence codes: IEA electronic annotation

Associated genes (1):
- SMY1 (Smy1p): implicated via orthology, IEA based on KIF20A (Hsa)
